Gene list: cyp4f12
Species: Homo sapiens
Database: Harmonizome dataset GeneRIF Biological Term Annotations
Description: cytochrome P450, family 4, subfamily F, polypeptide 12. This gene encodes a member of the cytochrome P450 superfamily of enzymes. The cytochrome P450 proteins are monooxygenases which catalyze many reactions involved in drug metabolism and synthesis of cholesterol, steroids and other lipids. This protein likely localizes to the endoplasmic reticulum. When expressed in yeast the enzyme is capable of oxdizing arachidonic acid. It can also catalyze the epoxidation of 22:6n-3 and 22:5n-3 polyunsaturated long-chain fatty acids. This gene is part of a cluster of cytochrome P450 genes on chromosome 19. Alternative splicing results in multiple transcript variants. [provided by RefSeq, Apr 2014] (NCBI Entrez Gene Database, 66002)
Set type: biological term
Association: gene-biological term associations from literature-supported statements describing functions of genes
Measurement: association by literature curation

Genes (6):
- CYP4F12 (cytochrome P450 family 4 subfamily F member 12)
- CYP4F3 (cytochrome P450 family 4 subfamily F member 3)
- CYP4F11 (cytochrome P450 family 4 subfamily F member 11)
- CYP4F2 (cytochrome P450 family 4 subfamily F member 2)
- NR1I2 (nuclear receptor subfamily 1 group I member 2)
- CYP4F8 (cytochrome P450 family 4 subfamily F member 8)
